Organism: Homo sapiens
Source: Orphanet rare diseases and associated genes

Associated genes (1):
- KLHDC8B (kelch domain containing 8B): candidate gene tested, (not yet assessed) PMID:19706467

Disease: Classic Hodgkin lymphoma, nodular sclerosis type
Identifier: ORPHA:98843
Parent terms: is a Classic Hodgkin lymphoma
